Acute Reversible Leukoencephalopathy with Increased Urinary Alpha-ketoglutarate
Homo sapiens, Rat Genome Database disease ontology annotations

An autosomal recessive disorder characterized by acute reversible neurologic deterioration in the context of a febrile illness. The disorder is associated with transient leukoencephalopathy on brain imaging concurrent with the acute episode, as well as persistently increased excretion of dicarboxylic acids, particularly alpha-ketoglutarate.

Identifier: DOID:9000912
Synonyms: ARLIAK; SLC13A3-RELATED CONDITION
Parent terms: is a inherited metabolic disorder; is a Leukoencephalopathies
Evidence codes: IAGP association of genotype and phenotype

Genes annotated directly (1):
- SLC13A3 (solute carrier family 13 member 3): IAGP from ClinVar; IAGP from OMIM; IAGP from ClinVar PMID:17576681; 2 more
